# negative regulation of gene expression

Organism: Candidozyma auris
Source: Gene Ontology annotations
Aspect: biological process
Evidence codes: IEA electronic annotation

Any process that decreases the frequency, rate or extent of gene expression. Gene expression is the process in which a gene's coding sequence is converted into a mature gene product (protein or RNA).

Genes annotated directly (1):
- B9J08_003592: acts upstream of or within, IEA

Further genes annotated to more specific terms (47):
B9J08_003008, B9J08_005368, B9J08_002072, B9J08_002124, B9J08_001396, CJI97_000720, B9J08_003426, B9J08_002059, B9J08_000353, B9J08_001346, B9J08_002735, CJI97_003111, B9J08_001349, B9J08_002253, B9J08_005412, B9J08_001453, B9J08_002661, B9J08_004747, B9J08_000752, B9J08_002224, B9J08_001026, B9J08_000105, B9J08_000774, B9J08_002917, B9J08_001693,
B9J08_003915, B9J08_003645, B9J08_004620, RPB2, B9J08_003368, B9J08_004234, B9J08_004055, B9J08_004769, B9J08_004509, B9J08_003589, B9J08_004585, CJI97_000442, B9J08_001173, B9J08_005059, RTT109, B9J08_002649, HSP90, B9J08_003870, B9J08_004655, B9J08_004369, B9J08_004306, B9J08_003876

Identifier: GO:0010629
Parent terms: is a regulation of gene expression; is a negative regulation of macromolecule biosynthetic process
Regulates: negatively regulates gene expression
Child terms with annotated genes: mRNA catabolic process (19); negative regulation of translation (6); regulatory ncRNA-mediated gene silencing (6); negative regulation of gene expression, epigenetic (22); mRNA destabilization (4)
